Organism: Mus musculus
Source: MSigDB 2026.2.Mm, tumour phenotype ontology

Members (28):
Trem1, Egr1, Bub1b, Lox, Cacfd1, Dclre1a, Tnfaip8l3, Pcsk6, Mcm3, Mir203, Nbn, Brca2, Foxo3, Bub1, Ifng, Rasal2, Mgat5, Il22ra2, Klf10, Ercc2, Gt(ROSA)26Sor, Msh2, Trp53, Clspn, Aldh2,
Prf1, Ranbp2, Ppp2r5a

Gene set: MPT_ABNORMAL_TUMOR_LATENCY
anomaly in the expected time of onset of tumor occurrence
Exact source: MP:0010307
